Organism: Homo sapiens
Source: Harmonizome dataset TargetScan Predicted Nonconserved microRNA Targets
Set type: microRNA
Association: target gene-microRNA associations predicted using nonconserved miRNA seed sequences
Measurement: association by computational motif search

Genes (1479):
ABAT, LOC728819, BPNT1, EXD2, ZNF658, N4BP2L2, TRIM5, PRAC1, BLOC1S6, CDIP1, TRAIP, GPR65, SI, SMIM11, PDHB, MRPL16, CLDND1, BUD13, GCH1, EML2-AS1, ZBP1, CCN3, FBXO30, ABHD17A, BAGE,
FZD6, C9orf57, TECRL, NOP58, FSTL4, XIAP, MED23, GALNT11, DLG1, GEMIN2, SLC38A11, DDX59, UCHL5, SSPN, NFX1, PFKFB2, DGKB, DGKE, DCLRE1A, AIPL1, TCEAL3, NAALAD2, GRPEL1, MTNAP1, RNF6,
SLC35B3, ARRDC4, ZBED8L, ZBED11, RGL4, TSEN15, XKR9, CCZ1B, OLIG2, ZNF107, TBX18, HYAL4, CEP290, ADIPOQ, CRB3, TENT5C, PPARA, SLC66A1LP, LCE1E, ZNF507, PKDCC, MMS22L, MLLT10, AGTR2, IFNA4,
SLCO1B3, DDX46, ZNF430, GNAI1, PCDHB10, ZSWIM3, TMA16, PPIL3, DMC1, ZNF28, COG3, CLDN23, CREBRF, PPP1R16B, C15orf40, ZNF684, ZNF350, OR7D2, TEP1, FASTKD3, CYP39A1, ESCO2, OR51E2, FAM149B1, IFNA10,
MYO5C, SUCLG2, CPEB4, KRTAP2-3, CCDC175, VPS13B, TMEM168, PLA2G5, PCSK5, NUP107, POU4F2, DCK, CLEC4A, COX7A2L, SLC38A2, FERMT3, GRIA4, CAMSAP1, PDE7A, STIM2, ZC3H11D, TTC14, P2RY13, CNTLN, XRRA1,
PLGRKT, NRK, HOGA1, MAT2B, TCTN2, GRB14, CCDC59, FEZF2, TRIM21, ECM2, MTRFR, TNRC6A, SLC9B2, CSPP1, IGSF11, SPTLC1, KCNH6, CAMK2N1, DPH6, PAPSS1, SLC25A27, SNX16, BOD1L1, CLASP2, NELFA,
PCBD2, HOXB2, MAP3K1, FGF7, TXNDC16, CENPK, SENP7, DNAAF2, INSYN1, RNF7, ACTR2, LRRIQ4, NUDCD2, SMS, LATS2, PCDH7, PTGER3, ZNF236, HECTD2, DOCK4, MED14, OSBPL8, NEBL, LIMA1, CASP8,
FOXA2, CPNE2, PDIA5, C4orf46, ERG28, PARP8, CLEC12A, EIF2B1, PLPPR4, ZNF92, VPS4B, KLF17, SNRPF, E2F5, SLC16A5, PTPRC, UGT2A3, CLGN, CATSPER2, IL17RB, FKRP, GUCY1A1, TRMT5, ZNF251, C6orf118,
FBXO27, LAMTOR3, HADH, SHROOM3, SLC25A4, DPY19L2, HPS1, KRABD5, TGIF2, ALDOB, NOM1, KRABD4, PECR, TIAL1, SFTA3, CSHL1, MAP10, LAMB4, XRCC4, CYFIP1, ANKDD1A, ERCC6, RYK, CTSL, UBA5,
AFG2A, LIN7C, CEBPZ, SERINC5, SPIRE1, ZNF708, NUP160, MYF5, PREPL, PMP2, ZNF214, CTNND1, TMX1, NUP88, MYCN, NFXL1, TARDBP, ALG13, NLRP1, MICU3, XYLB, CILK1, SLC10A7, MRC1, HYPK,
PDZK1, IVD, AOX1, ETNK1, PGAP1, SNX5, SLC30A7, RO60, TCHHL1, TYRP1, DAPP1, EDEM1, SPESP1, CNTNAP4, ZDHHC2, BACE2, ZNF468, PRMT3, IL22RA2, ZNF492, FGF23, BTAF1, PCOLCE2, LDHB, ANGPT1,
ZDBF2, LIPG, NPHP1, ZNF639, LACTB2, ZNF257, DERA, PIWIL1, IDE, HCFC2, PYROXD1, SMC6, TXNRD1, ASB4, GCG, PUS10, BEND7, GRAMD1C, SLC17A2, TSPAN14, PDX1, USP9Y, MPHOSPH10, NSMCE3, HNRNPAB,
ATP10A, PDP1, AGAP1, CHST10, C12orf56, PSMG2, FAHD1, TUT4, THAP1, HMCES, TMEM68, ZNF626, BTNL3, DNA2, MAMDC2, PSMD5, CUX2, MAGEA2B, ACOX1, DACT3, GRIA3, B4GALT1, LRRFIP1, DUS4L, STARD9,
USP33, SUPT7L, PIN4, CLCA1, BPIFC, NOL11, DNAJB9, MMP12, SH3YL1, HMMR, ORMDL1, MS4A6A, KRTAP4-9, FBXL4, ABCA6, TIMM29, PALS1, CPLX4, RPGR, RLN1, SAXO6, WWTR1, SLCO1B1, NQO1, PNRC2,
TACC2, PLSCR4, NDUFA9, RBM7, VAMP7, SNTB1, SLC30A5, PNISR, CCDC148, RCHY1, PDLIM5, ADRB2, PRMT9, CELF2, SPOCK3, AMN1, ABCC5, COL4A4, EIF2AK4, DNAJC2, IFT27, RC3H2, BRCC3, ZBTB14, TRIM61,
TNFRSF19, NDUFA10, AMBN, CLIP4, UGT2A2, WASHC2C, SP140, CBLN4, TMEM236, TAB1, SF3A1, RANBP2, RASAL2, IDS, UGT2A1, SYT15, LEKR1, FH, ARMC9, RPS3, TPP2, ZMYM5, ATP23, NIN, GBP7,
KIAA0040, IGF2R, FOXN2, TAP1, SAMSN1, ADCY9, KCNA4, SPATA17, NOTCH2, H6PD, SH2D1B, NID1, VSTM1, ZNF276, MSR1, FBXO43, PRAG1, MAPK6, CASP12, PRDM4, NSUN2, H3-3B, ACOX2, MBOAT4, ZMYND15,
TBCA, BLVRA, REV1, ZBTB1, NDFIP1, PIAS2, IFNG, AMDHD1, ADAM28, MEST, ESF1, KIF14, RANBP10, FAM81A, SMCO3, SETD5, LYPLA1, WHAMM, TSNAX, FNDC3A, ATP5MC3, HLA-DPA1, TMEM129, LONRF3, SOWAHB,
PRSS35, ZSCAN23, RPL30, CXCL5, RET, MOAP1, MYCT1, SNAP23, ASPA, GABRA4, EML5, CRLS1, SIGLEC6, LRRC37B, MCM9, CSH2, CNTNAP3B, HORMAD1, BORCS7, AP4S1, MAGEA2, THAP9, KITLG, NUSAP1, ENPP3,
ATP13A3, SOX21, HDX, PTPRB, CD46, WASHC2A, FYN, CBLN3, LOC100130357, SYK, ANLN, SH3TC2, CAPRIN1, CCR4, GSR, MRPL32, DPY19L3, SLC35A3, ZSCAN31, KIF5C, COL3A1, IK, TMEM106B, SPRY3, TGDS,
MACROD2, ANKS1B, KCNA2, HLA-G, SLC25A31, MNDA, PABIR2, C16orf46, SLC35D4, NID2, ATP10D, TP63, CHST14, EPHA7, ZNF273, ZNF595, RMDN2, MAPK9, RBMY1J, SNAPC1, CKAP2, SH3BGRL, PBK, RNFT1, HSPA1A,
DSCC1, HDAC9, TMEM161B, ERICH4, GFI1B, KIR3DL1, CLPX, ABHD17B, GNG4, ARFGEF2, SEC11A, SLC30A10, KCNJ16, SLC28A1, BAMBI, GATC, BPTF, CDC14A, ZFP30, CCDC80, NPL, SPAG6, B3GNT5, PARD6G, RBMY1F,
ZNF320, BACH1, NDUFA5, KIR2DL5A, FOLH1B, KHSRP, EML6, RCCD1, LRCH1, DSG3, DUSP11, CSH1, ATP8A1, IQCH, KLRD1, PPBP, N4BP2, ADGRE5, XKRYP7, VTA1, MAP9, PIGB, BBIP1, LSM14B, FOXD4,
SLC35D2, LRFN4, GKAP1, CALCA, TVP23C, TVP23B, UACA, TMEM11, TMEM17, MEX3B, MOB3B, OVOL1, PTS, ARHGAP19, FOXD4L1, OR2L13, CNTN4, CNGA1, MRPS35, RPS27L, L3MBTL4, XKRY, ARMC2, ANO4, TBC1D31,
MLX, FMO2, CWF19L2, KIR2DL4, CADM2, COL24A1, CAPN2, STAT1, CHST7, ITGAV, PCNT, TUBA1C, OR7A5, YBX3, PLAC1, PRPH2, SLC4A5, PLCL1, RAD54B, ANTXR1, FAM135A, TTC17, PTGR2, AUH, ZNF81,
ZDHHC21, XK, SHOC2, BRWD1, TIGD7, SMIM20, SCFD1, KLHL6, ATP2C1, DNAH14, FAM8A1, ODF2L, TCEA1, TM2D3, TMEM101, MRPL39, BLID, NIPSNAP2, ABHD17C, MTO1, LYSMD4, FRS2, CBLIF, LPXN, NOC2L,
GH2, GXYLT1, CLCA4, KIAA0825, HSFY1, KIF18A, JMJD1C, SGMS1, PSTPIP2, ACADL, METTL16, SGCZ, FOLH1, EXOC5, SSH1, UPP2, HSPBAP1, INTS2, MICAL2, RRP15, NT5E, LONRF1, NUDT15, TPMT, C2orf80,
PCDH9, ANKS3, CA2, BIRC3, CA1, XCL2, LRG1, CDC42, FOXR1, ZNF800, TMF1, ARK2C, FDX1, BHLHE22, QKI, FABP1, PCYOX1, LRRTM2, CTR9, USP24, RACGAP1, ZCCHC8, ZNF14, IFNA8, CFHR3,
TENT2, LYRM7, NXPE3, BBS9, BBS7, CUL2, MRPL1, MEX3D, PI4K2B, TLR4, MNAT1, HEBP2, IWS1, ARMS2, NUP58, C2CD5, LAP3, PHTF2, ABCB10, TOR1AIP2, FASTKD2, RAB34, DOK1, AP1AR, DHFR,
FMO3, OTUD5, ZNF721, BTBD1, PRKAR2B, TDG, EVI2A, ANKS1A, KLHDC1, FOXF2, EXOSC10, DHX40, ERO1A, DMRT2, VSTM4, SAMD3, MDGA2, SIAH1, OCIAD2, P2RY14, ERCC8, COMMD10, SERINC1, CAMTA1, TMEM209,
SLC6A15, ITM2B, KLHL9, TM7SF3, MAN1A1, RGS13, NANP, EDNRB, KCNC1, TSPAN33, DNAJC25, GSAP, IL1RAP, AK9, CMPK1, CGGBP1, GH1, ITPK1, SYTL2, CD302, HSFY2, SOX30, SNX15, ANXA2R, FGF2,
SDC2, ZNF761, APIP, MYO1B, LGALSL, QRSL1, NALF1, IL6R, PLEKHM3, TMEM128, NUDT12, LY75-CD302, TOR1A, ZNF614, ASCC3, SLCO4C1, NDUFA8, KIR2DL5B, MRE11, MTERF4, SNX1, ZNF716, XCL1, C10orf55, FKTN,
RNF44, TM4SF20, DDO, SERPINE2, SOX17, SRFBP1, FGL2, TXNDC9, TRIM35, PRPF39, RAB9A, ZBTB9, SEPTIN6, RBM11, RBM18, ARAP2, RTKN2, PLPP5, ZNF326, DNMT3B, LIPA, GTF3C3, LTBP4, ERBIN, CXCL12,
PDE1C, MYOC, TMEM41B, GABARAPL2, CCR2, GINS1, PGRMC1, FOXK1, AP5M1, CNTN3, SCP2, TMEM260, C3orf38, ELOVL7, CXCL13, GBP4, LTN1, VPS13A, SYT4, ACSS3, SPDL1, ANAPC1, AGMO, CCDC171, KRIT1,
GSTA1, ANKRD50, MXRA5, CFAP69, FGA, STIM1, MAP7, CHRNA5, CFAP47, CXADR, TTC19, LRRK1, ANKRD20A2P, ANKRD20A1, ANKRD20A4P, TWSG1, PCDH15, PCDHGA8, KIF3A, ITSN1, TLL1, ESYT2, HDAC2, ZFAND2A, PSAP,
SCAF11, GLYATL1, CCDC152, LYSMD3, ZFP69, TPK1, TFDP1, CCNK, PPP1R3D, VPS35, KCTD3, COPB1, PPDPFL, ASTE1, ACADM, ADAMTS14, RIOK2, EFNB2, MLF1, B3GNT2, PCGF6, MTHFS, GLRA2, RDH14, ASCC2,
NRROS, HAUS3, TNFAIP1, VAMP3, SIRT1, NEU1, DENND5B, DICER1, SLC16A7, NT5C1B-RDH14, GSKIP, DUSP14, SLC25A43, RWDD4, RAB1A, PCDHB9, DDX42, DHX57, CD200R1L, KALRN, CD1C, CUL4A, SLC6A1, SLC60A2, ZCCHC3,
LRFN5, FSIP1, ZDHHC15, PEX7, PTPRJ, GIN1, CDK1, IVNS1ABP, ZNF250, C1QTNF3, RBM41, ABHD13, ITPR2, SAMD12, ST20-MTHFS, GPR83, CFAP52, PICALM, DYNLRB2, TNFSF8, RPL22, COMMD8, FAM220A, BCCIP, CNEP1R1,
MEGF10, ABCE1, GCNT4, LPCAT2, PDK2, EVI2B, TTC22, CLINT1, HLA-A, SLC35F2, RIMKLB, CCNI2, CKMT2, NCOA3, SMIM19, MUC7, ZNF143, SNX30, SSR3, DOCK11, TMEM50A, URI1, FEN1, LUC7L, SCD,
C5orf22, MCM8, MTFR1, AHR, PLAA, ZC3H13, PRKACB, EIF5A2, NEK4, CIMAP3, JPH3, POTEC, FUT8, TFAM, LAMP2, TMPRSS15, PF4V1, CRELD2, WDR20, C5orf47, NEUROD4, EIF2S3, RBMY1A1, ZNF169, GYS2,
PBX4, CEP126, CMTR2, NMNAT3, RBMY1B, RBMY1E, RBMY1D, ACTR5, HMGN5, TBC1D8B, RPS6KA6, LINC01465, ATF1, IARS1, ALDH16A1, KMT2E, NOL9, DSG4, FYRD1, MARCHF5, ATG10, CRISP1, RUNDC3B, ZNF665, SYCP2L,
CEP63, SCG3, INHBE, SLCO3A1, ENPP4, RCOR3, COL4A5, TANC1, H2BW1, ELAVL2, REG3A, IZUMO2, ACHE, IFIT5, PCDHB16, ZSWIM2, CUL3, BCL10, MSRB2, NAV1, TMEM38B, ANKRD28, YARS2, PABPC3, TLCD4,
PTH, COXFA4L3, PRG4, RNF180, GPHN, PAPOLG, ACSL4, CCNL1, FRG2C, ELOVL4, CFAP97, HRNR, CLDN16, YIPF4, TMEM200B, VPS13D, VPS13C, SLC17A1, ADAM18, EAF1, BCL2L11, VSNL1, HNRNPA1, LIAS, GSTA2,
KBTBD7, RASL11A, SLC17A8, SAMD9, LRP2BP, TCEAL9, ZNF146, CCDC179, RIC8B, TRIM52, CLEC4E, ARPP19, SCN11A, SULT2A1, DCAF7, NOX5, UHRF1, ZNRF3, ANKRD6, CT55, RBMXL3, ZSCAN2, FNDC1, NDUFA12, FZD3,
FUNDC1, SLC27A6, SP100, RRAS2, NCKAP5, ISX, GATM, GNB4, GTF2A2, ALDH1A3, NPR3, RUMY1, SPAG1, ITIH5, CAMSAP2, ZFYVE28, ZNF345, CCDC144NL, ZWILCH, COX15, SH3RF1, SMCR8, PLAG1, C9orf72, GUF1,
ZBTB41, RWDD1, ZDHHC8, BKGD, DIXDC1, NEXN, ALDH7A1, SDHAF3, SLFN13, TALDO1, ZNF177, PTER, DNAI2, CTBS, U2AF1, ZNF280D, CLDN6, AGT, ANKIB1, MIB1, ING1, STXBP1, FAM174A, GPR180, PIK3AP1,
REC114, MYOT, CDS1, HSDL2, PTN, THSD7A, CCDC102B, METAP2, TMEM170A, GPBP1L1, ARLN, WNT16, CEP83, TMEM40, ZNF559-ZNF177, SLC1A5, HUS1, PDS5B, CC2D1B, DIP2A, HPS5, USP1, C19orf12, RAB3GAP2, SBSPON,
GRID2IP, FOXF1, NFYB, CDH26, EMB, ZNF75D, KBTBD2, GLRB, CD200R1, EED, TAS2R20, CDY1, MAB21L2, PCMT1, TMED2, CD55, ITM2A, TTI2, TSLP, RB1, CST7, SBDS, MATN3, SPTBN1, NMD3,
SVIP, HHIP, TMEM53, MRTO4, ZXDC, ABCA13, BOD1, ETS1, FGF12, RAD1, UBR5, RNF149, PPP1R3A, ZNF407, ICA1L, GTPBP10, TAF5L, RUMY2, PROM2, CENPU, CCDC191, NBEAL1, RSPH3, CAP2, ZFP36L2,
FN1, RUMY4, SLC44A5, NAPG, CAAP1, TTLL2, ZNF451, TMEM218, CTTNBP2, SENP8, ACTBL2, VRK2, HBS1L, TNFSF10, CCSER1, CDY1B, AGTPBP1, IFT74, TSG101, THAP5, TXNDC5, PPARD, ZNF207, CPXCR1, WDR89,
TXLNB, PDE6G, ZMAT3, MBNL1, EIF2A, PET117, AZI2, ZSWIM7, S1PR5, OXR1, SEMA3C, KIAA0586, C7orf57, BCDIN3D, SLC41A2, ATP4B, SH3BP4, KAT6B, XKR3, TMPRSS3, OTUD4, GPR37, FKBP3, ANKRD36B, LNPEP,
SEC61A1, KDM1B, FHOD1, GJC1, PDSS1, CNGB1, GDI2, SIPA1L2, MMAA, ALG5, WDR17, KCTD15, KCTD18, OSTM1, FERMT2, XIRP2, RBM27, RNASEH2C, HNRNPL, PSMG1, FBXO45, FBXO48, PHF3, VWA3A, COX6C,
SPO11, CAMK2D, KIF21A, KLF8, ZNF781, CNKSR2, GCOM1, EXTL2, OLR1, LRRC40, MSL2, MIA3, RABL6, RUFY2, ZNF823, SLF1, EPDR1, AP4E1, RNF141, GRSF1, ANGPTL1, SCNM1, POLK, PLS1, XPO4,
POLR1D, C5orf34, GRM7, DZIP1, UPP1, SLC2A10, PRDM2, CAND1, BMP2, CDK17, TSFM, CCT6A, CAMK1D, C9orf153, BRMS1L, FMN2, CORO1B, MIDN, PAPPA2, ADH1B, ADH1A, TNFAIP8L2-SCNM1, FAM90A1, CACNA1D, RAP2C,
PSMC2, ZNF805, TRIQK, IFI44L, SRP19, SOX11, TTC39C, IER3, BUD23, EYS, FOXA1, NANOS1, DEPDC1B, NR3C1, ENPP1, TMPRSS11D, CMKLR2, FAM218A, SLC35D1, CENPS, CLDN1, AASS, POLR2M, MTMR4, STXBP6,
FAM90A7, ORC6, RNF103, FMR1NB, HSPA8, USP45, SMPX, ANO5, PKD2L2, ZIC2, CCER1, NPY2R, ADAM10, CLBA1, SPART, ELAPOR2, FECH, C8orf34, ALDH3A2, TSPYL1, FCRLA, LRP6, AEBP2, AFAP1L2, PIH1D2,
GANC, GAB2, CCL20, UBFD1, EPYC, TBK1, CSAD, DNAJC24, BAG4, TXNL4B, SLC5A3, RPP14, NCAPH, SPTLC3, PSMA4, SLCO1C1, GABRG1, HOMEZ, NUDT21, JAM3, ZBBX, METTL15, ZNF568, EMCN, ZNF765,
EIF1AX, VSX1, RFTN2, USP53, COXFA4, FBXO5, MYEF2, LBR, OSBPL3, ZNF75A, EDEM3, RNPS1, LYST, SON, MAGEA1, MAGEA6, MAGEA4, TENT5A, XAF1, PATZ1, L3HYPDH, ARV1, LDHA, FRG2, LINC02914,
GIGYF2, ZBTB11, PPP1R42, RHOBTB1, GAS7, MSX1, CXCL11, MORF4L2, FANCF, LEF1, SETX, ATF7IP, MPDZ, FOXD4L6, FOXD4L3, UBE2E1, TRMT13, OCLM, PELI2, NDC80, ATG5, CWC22, TRPC1, LINC02897, OPRM1,
HPSE, MDC1, CEP162, SELENOT

Set: hsa-miR-590-3p
Link: http://www.targetscan.org/cgi-bin/targetscan/vert_70/targetscan.cgi?mirg=hsa-miR-590-3p
